glycine encephalopathy 1
Homo sapiens, GenCC gene-disease validity submissions

Identifier: MONDO:0958179

Genes (2):
- AMT (aminomethyltransferase): strong (autosomal recessive, PanelApp Australia) PMID:8188235 PMID:10873393
- GLDC (glycine decarboxylase): definitive (autosomal recessive, G2P) PMID:445864 PMID:1634607; strong (autosomal recessive, PanelApp Australia) PMID:27362913
